TSC1-TSC2 complex binding
Homo sapiens, Gene Ontology annotations

Binding to a TSC1-TSC2 complex.

Identifier: GO:0062078
Synonyms: tuberin sclerosis complex binding; tuberin-hamartin complex binding
Parent terms: is a protein-containing complex binding
Aspect: molecular function
Evidence codes: IBA biological aspect of ancestor; IDA direct assay

Genes annotated directly (2):
- TBC1D7 (TBC1 domain family member 7): enables, IBA
- WDR45B (WD repeat domain 45B): enables, IDA PMID:28561066
